Organism: Drosophila melanogaster
Source: Alliance of Genome Resources disease annotations
Evidence codes: IEA electronic annotation

Associated genes (6):
- p53 (p53): implicated via orthology, IEA based on Tp53 (Rno)
- for (foraging): marker via orthology, IEA based on Prkg1 (Rno)
- toe (twin of eyg): implicated via orthology, IEA based on PROP1 (Hsa)
- eyg (eyegone): implicated via orthology, IEA based on PROP1 (Hsa)
- CG7724 (uncharacterized protein): marker via orthology, IEA based on Hsd3b1 (Rno)
- CG32532 (uncharacterized protein): implicated via orthology, IEA based on PROP1 (Hsa)

Further genes annotated to more specific terms (62):
Rab18, Polr3A, AkhR, Kal1, Lgr1, ftz-f1, Mkp3, Alp8, btl, kis, CG10863, CG9436, cv-c, Alp7, Hs6st, TkR99D, Rab3-GAP, CG10638, erm, CG17883, XNP, Alp2, Hr96, Sox100B, LeuRS-m,
sws, Set, Rab3GAP1, Cul4, mtDNA-helicase, Alp6, Alk, Alp11, svp, hh, CG7488, Sema2a, LamC, da, phu, eIF2γ, Alp10, HisRS, Alp1, sty, Nup107, mRpS22, Alp9, Alp5, Alp4,
Brca2, nord, Fancl, ush, mRpS29, ClpP, Alp12, ARY, htl, Mfe2, kz, Lam

Disease: hypogonadism
A gonadal disease that is characterized by diminished functional activity of the gonads.
Identifier: DOID:1924
Synonyms: hypergonadotropic hypogonadism
Parent terms: is a gonadal disease
Child terms with annotated genes: Warburg micro syndrome (4); hypomyelinating leukodystrophy 7 (1); MEHMO syndrome (1); syndromic X-linked intellectual disability Cabezas type (1); X-linked intellectual disability-hypotonic facies syndrome-1 (1); hypogonadotropic hypogonadism (17); Boucher-Neuhauser syndrome (1); gonadal dysgenesis (39); Martsolf Syndrome (1)
